Organism: Homo sapiens
Source: miEAA, GO Annotations indirect mature

microRNAs (119):
hsa-miR-1236-3p, hsa-miR-1238-5p, hsa-miR-1277-5p, hsa-miR-130a-3p, hsa-miR-130b-3p, hsa-miR-130b-5p, hsa-miR-1343-3p, hsa-miR-138-1-3p, hsa-miR-1470, hsa-miR-147a, hsa-miR-181b-2-3p, hsa-miR-181b-3p, hsa-miR-18a-3p, hsa-miR-1909-5p, hsa-miR-190a-3p, hsa-miR-192-5p, hsa-miR-1976, hsa-miR-19a-3p, hsa-miR-19b-3p, hsa-miR-205-5p, hsa-miR-20a-3p, hsa-miR-2113, hsa-miR-215-5p, hsa-miR-223-5p, hsa-miR-2276-5p,
hsa-miR-23a-5p, hsa-miR-23b-5p, hsa-miR-301a-3p, hsa-miR-301b-3p, hsa-miR-3124-3p, hsa-miR-329-5p, hsa-miR-335-5p, hsa-miR-3666, hsa-miR-3682-5p, hsa-miR-4268, hsa-miR-4279, hsa-miR-4287, hsa-miR-4295, hsa-miR-4420, hsa-miR-4423-3p, hsa-miR-4446-5p, hsa-miR-4448, hsa-miR-4464, hsa-miR-4469, hsa-miR-449b-3p, hsa-miR-4511, hsa-miR-454-3p, hsa-miR-4658, hsa-miR-4659a-3p, hsa-miR-4659b-3p,
hsa-miR-4662a-3p, hsa-miR-4667-3p, hsa-miR-4685-3p, hsa-miR-4713-5p, hsa-miR-4722-3p, hsa-miR-4729, hsa-miR-4748, hsa-miR-4755-5p, hsa-miR-4758-5p, hsa-miR-4768-5p, hsa-miR-4778-3p, hsa-miR-496, hsa-miR-498-5p, hsa-miR-5006-3p, hsa-miR-501-3p, hsa-miR-5010-3p, hsa-miR-5011-5p, hsa-miR-502-3p, hsa-miR-505-3p, hsa-miR-506-5p, hsa-miR-518a-5p, hsa-miR-527, hsa-miR-5585-3p, hsa-miR-561-3p, hsa-miR-5696,
hsa-miR-574-5p, hsa-miR-579-3p, hsa-miR-580-3p, hsa-miR-627-3p, hsa-miR-629-3p, hsa-miR-642a-5p, hsa-miR-6515-3p, hsa-miR-653-3p, hsa-miR-660-3p, hsa-miR-664b-3p, hsa-miR-6727-3p, hsa-miR-6741-3p, hsa-miR-6742-3p, hsa-miR-6747-3p, hsa-miR-6772-3p, hsa-miR-6778-3p, hsa-miR-6783-3p, hsa-miR-6790-5p, hsa-miR-6791-3p, hsa-miR-6793-3p, hsa-miR-6809-3p, hsa-miR-6814-5p, hsa-miR-6817-3p, hsa-miR-6818-5p, hsa-miR-6829-3p,
hsa-miR-6833-3p, hsa-miR-6844, hsa-miR-6845-3p, hsa-miR-6852-5p, hsa-miR-6867-3p, hsa-miR-6867-5p, hsa-miR-6873-3p, hsa-miR-6875-3p, hsa-miR-6883-3p, hsa-miR-6890-3p, hsa-miR-6892-3p, hsa-miR-6895-5p, hsa-miR-7110-3p, hsa-miR-7113-3p, hsa-miR-759, hsa-miR-767-5p, hsa-miR-8081, hsa-miR-892c-5p, hsa-miR-939-3p

microRNA set: symporter activity (GO:0015293)
